Organism: Rattus norvegicus
Source: Gene Ontology annotations
Aspect: biological process
Further genes annotated only to more specific terms: 439
Evidence codes: IBA biological aspect of ancestor; IEA electronic annotation; ISO sequence orthology; ISS sequence or structural similarity

Genes annotated directly (6):
- Grm1 (glutamate metabotropic receptor 1): involved in, IEA
- Lrit1 (leucine-rich repeat, Ig-like and transmembrane domains 1): acts upstream of or within, ISO
- Lrit3 (leucine-rich repeat, Ig-like and transmembrane domains 3): acts upstream of or within, ISO
- Rab3gap2 (RAB3 GTPase activating non-catalytic protein subunit 2): involved in, IBA
- Calb2 (calbindin 2): involved in, ISS; ISO
- Elfn1 (extracellular leucine-rich repeat and fibronectin type III domain containing 1): acts upstream of or within, ISO

GO term: synaptic signaling
Cell-cell signaling to, from or within a synapse.
Identifier: GO:0099536
Parent terms: is a cell-cell signaling
Child terms with annotated genes: postsynaptic signal transduction (69); synaptic signaling by nitric oxide (2); trans-synaptic signaling (396); synaptic signaling via neuropeptide (12); signal release from synapse (96)
